# basal dendrite morphogenesis (GO:0150019)

Organism: Mus musculus
Source: miEAA, GO Annotations indirect mature

microRNAs (1):
mmu-miR-17-5p
